Organism: Drosophila melanogaster
Source: Alliance of Genome Resources curated wild-type expression

Genes expressed here (5):
- MsR1 (Myosuppressin receptor 1): (embryonic stage 16, RNA in situ) PMID:23010511; (embryonic stage 17, RNA in situ) PMID:23010511
- MsR2 (Myosuppressin receptor 2): (embryonic stage 16, RNA in situ) PMID:23010511; (embryonic stage 17, RNA in situ) PMID:23010511
- numb (numb): (embryonic stage 11, immunohistochemistry) PMID:18701546
- per (period): (embryonic stage 16, RNA in situ) PMID:23010511; (embryonic stage 17, RNA in situ) PMID:23010511
- spdo (sanpodo): (embryonic stage 11, immunohistochemistry) PMID:18701546

Structure: VUM4 interneuron
Most anterior of the three ventral unpaired median interneurons in each neuromere of the embryonic/larval ventral nerve cord midline (Wheeler et al., 2008). It develops from the anterior (MP4) VUM precursor (Wheeler et al., 2008).
Identifier: FBbt:00001596
Synonyms: iVUM4; VUM interneuron 1; VUM4 neuron
Parent terms: is a larval VUM interneuron
